Organism: Rattus norvegicus
Source: miEAA, miRBase Family precursor

microRNAs (6):
rno-mir-9a-1 rno-mir-9a-2 rno-mir-9b-2 rno-mir-9b-1 rno-mir-9b-3 rno-mir-9a-3

microRNA set: mir-9
